Positive Regulation of Chromosome Organization (GO:2001252)
Homo sapiens, Enrichr library GO Biological Process 2026

Set type: genes annotated to a Gene Ontology biological process
Resource: http://www.geneontology.org/

Genes (46):
- PPP1R10 (protein phosphatase 1 regulatory subunit 10)
- NCAPD2 (non-SMC condensin I complex subunit D2)
- RAD21 (RAD21 cohesin complex component)
- MAPKAPK5 (MAPK activated protein kinase 5)
- RTEL1 (regulator of telomere elongation helicase 1)
- PML (PML nuclear body scaffold)
- DHX36 (DEAH-box helicase 36)
- MAPK15 (mitogen-activated protein kinase 15)
- TAL1 (TAL bHLH transcription factor 1, erythroid differentiation factor)
- TINF2 (TERF1 interacting nuclear factor 2)
- DDX11 (DEAD/H-box helicase 11)
- C11orf98 (chromosome 11 open reading frame 98)
- GNL3 (G protein nucleolar 3)
- SMC2 (structural maintenance of chromosomes 2)
- RAD50 (RAD50 double strand break repair protein)
- PKIB (cAMP-dependent protein kinase inhibitor beta)
- TERF2 (telomeric repeat binding factor 2)
- SHCBP1L (SHC binding and spindle associated 1 like)
- NCAPG (non-SMC condensin I complex subunit G)
- NEK2 (NIMA related kinase 2)
- FEN1 (flap structure-specific endonuclease 1)
- MAPK3 (mitogen-activated protein kinase 3)
- KAT5 (lysine acetyltransferase 5)
- KLF4 (KLF transcription factor 4)
- CDK1 (cyclin dependent kinase 1)
- ATRX (ATRX chromatin remodeler)
- ACD (ACD shelterin complex subunit and telomerase recruitment factor)
- LIG4 (DNA ligase 4)
- POT1 (protection of telomeres 1)
- NVL (nuclear VCP like)
- NBN (nibrin)
- NEK7 (NIMA related kinase 7)
- MAPK1 (mitogen-activated protein kinase 1)
- SLX4 (SLX4 structure-specific endonuclease subunit)
- AURKB (aurora kinase B)
- MAP2K7 (mitogen-activated protein kinase kinase 7)
- PNKP (polynucleotide kinase 3'-phosphatase)
- SIRT6 (sirtuin 6)
- TERF2IP (TERF2 interacting protein)
- MRE11 (MRE11 double strand break repair nuclease)
- TERF1 (telomeric repeat binding factor 1)
- NCAPH (non-SMC condensin I complex subunit H)
- PRKCQ (protein kinase C theta)
- SMC4 (structural maintenance of chromosomes 4)
- MYC (MYC proto-oncogene, bHLH transcription factor)
- MAP3K4 (mitogen-activated protein kinase kinase kinase 4)
